Organism: Homo sapiens
Source: miEAA, NPInter mature

microRNAs (5):
- hsa-miR-106a-3p
- hsa-miR-130b-3p
- hsa-miR-135b-5p
- hsa-miR-142-3p
- hsa-miR-186-3p

microRNA set: RP11-421L21.3
